# Conduct disorders

Organism: Homo sapiens
Source: Enrichr library PheWeb 2019
Set type: genes mapped to variants associated with a trait
Resource: http://pheweb.sph.umich.edu/

Genes (13):
- NALF1 (NALCN channel auxiliary factor 1)
- IFT56 (intraflagellar transport 56)
- GPM6A (glycoprotein M6A)
- FMC1 (formation of mitochondrial complex V assembly factor 1)
- KANSL2 (KAT8 regulatory NSL complex subunit 2)
- POU3F2 (POU class 3 homeobox 2)
- RCN3 (reticulocalbin 3)
- FGF14 (fibroblast growth factor 14)
- CADPS (calcium dependent secretion activator)
- KLHL4 (kelch like family member 4)
- TPP2 (tripeptidyl peptidase 2)
- FMC1-LUC7L2 (FMC1-LUC7L2 readthrough)
- UBN2 (ubinuclein 2)
